# Ectopic lacrimal punctum

Organism: Homo sapiens
Source: Human Phenotype Ontology gene annotations

Positioning of a lacrimal punctum other than at the medial margins of the eyelid.

Genes with this phenotype in their diseases (1):
- FOXL2 (forkhead box L2): Blepharophimosis-ptosis-epicanthus inversus syndrome plus (ORPHA:572333, occasional)

Identifier: HP:0010748
Synonyms: Abnormal position of the lacrimal punctum
Parent terms: is a Abnormal lacrimal punctum morphology
